lipoate synthase activity
Candidozyma auris, Gene Ontology annotations

Catalysis of the reaction: [[Fe-S] cluster scaffold protein carrying a second [4Fe-4S]2+ cluster] + N(6)-octanoyl-L-lysyl-[protein] + 2 oxidized [2Fe-2S]-[ferredoxin] + 2 S-adenosyl-L-methionine + 4 H+ = [[Fe-S] cluster scaffold protein] + N(6)-[(R)-dihydrolipoyl]-L-lysyl-[protein] + 4 Fe3+ + 2 hydrogen sulfide + 2 5'-deoxyadenosine + 2 L-methionine + 2 reduced [2Fe-2S]-[ferredoxin].

Identifier: GO:0016992
Synonyms: lipoic acid synthase
Parent terms: is a sulfurtransferase activity
Aspect: molecular function
Evidence codes: IEA electronic annotation

Genes annotated directly (2):
- CJI97_001182: enables, IEA
- B9J08_001422: enables, IEA
